TPI1 (Homo sapiens): relations recorded in curated interaction databases

TPI1 interacts with AAR2 (BioGRID) [PMID 28515276]; ACE2 (BioGRID) [PMID 36584595]; ACO2 (BioGRID) [PMID 31536960]; ACSF2 (BioGRID) [PMID 31536960]; ADH5 (BioGRID) [PMID 35831314]; ADSL (BioGRID) [PMID 26344197]; AGR2 (BioGRID) [PMID 30575818, 31436131]; AIFM1 (BioGRID) [PMID 31536960]; AIMP2 (BioGRID) [PMID 35546148]; AKR1B1 (BioGRID) [PMID 26344197]; AKR1C2 (BioGRID) [PMID 35831314]; AKR1C3 (BioGRID) [PMID 35831314]; ALDH6A1 (BioGRID) [PMID 26344197]; ALDOA (BioGRID) [PMID 24981860]; ANP32E (BioGRID) [PMID 26344197]; ANXA1 (BioGRID) [PMID 35831314]; ANXA5 (BioGRID) [PMID 24981860, 31536960]; APP (BioGRID) [PMID 21832049]; ARCN1 (BioGRID) [PMID 31536960]; ARHGAP24 (IntAct/BioGRID) [PMID 32203420]; ARHGAP39 (BioGRID) [PMID 32203420]; ARID3A (IntAct/BioGRID) [PMID 24981860]; ARL10 (BioGRID) [PMID 35844135]; ASS1 (BioGRID) [PMID 26344197]; ATF2 (IntAct/BioGRID) [PMID 22304920].
TPI1 interacts with ATG16L1 (BioGRID) [PMID 30196744]; ATXN3 (BioGRID) [PMID 30455355]; BAP1 (BioGRID) [PMID 35446349]; BASP1 (BioGRID) [PMID 24981860]; BDKRB2 (IntAct/BioGRID) [PMID 28298427]; BIRC3 (BioGRID) [PMID 30948266]; BMI1 (IntAct) [PMID 34316702]; BRCA1 (BioGRID) [PMID 26831064]; BRD4 (BioGRID) [PMID 32416067]; BTF3 (BioGRID) [PMID 33644029]; C11orf54 (BioGRID) [PMID 26344197]; CALM1 (BioGRID) [PMID 24981860]; CALM2 (BioGRID) [PMID 24981860]; CALM3 (BioGRID) [PMID 24981860]; CALR (BioGRID) [PMID 24981860]; CCDC8 (BioGRID) [PMID 24711643]; CCL11 (IntAct/HPRD) [PMID 16169070]; CCNF (BioGRID) [PMID 33729478, 36114006]; CCS (BioGRID) [PMID 31536960]; CDCA5 (BioGRID) [PMID 35509067]; CDK2 (BioGRID) [PMID 21319273]; CDKN2A (HPRD) [PMID 16582619]; CFL1 (BioGRID/HPRD) [PMID 12359716]; CFL2 (BioGRID) [PMID 35831314]; CFTR (IntAct/BioGRID) [PMID 26618866, 29924966].
TPI1 interacts with CKB (BioGRID) [PMID 24981860]; CLIC1 (BioGRID) [PMID 31536960]; CLIC4 (BioGRID) [PMID 31536960]; CPOX (BioGRID) [PMID 31536960]; CREG1 (BioGRID) [PMID 31536960]; CRIP1 (BioGRID) [PMID 26344197]; CUL1 (BioGRID) [PMID 21145461]; CUL7 (BioGRID) [PMID 24711643]; DAG1 (IntAct) [PMID 30914516]; DCTD (BioGRID) [PMID 35831314]; DDRGK1 (BioGRID) [PMID 32807901]; DDX24 (IntAct/BioGRID/HPRD) [PMID 16169070, 35864588]; DHRS11 (BioGRID) [PMID 26344197]; DLST (IntAct/BioGRID) [PMID 29128334]; DNM1L (IntAct/BioGRID) [PMID 29128334]; DNPEP (BioGRID) [PMID 26344197]; DOCK8 (IntAct/BioGRID) [PMID 32203420]; DPF2 (BioGRID) [PMID 28533407]; DSTN (BioGRID) [PMID 26344197]; DYRK2 (IntAct) [PMID 32707033]; EGFR (IntAct/BioGRID) [PMID 20029029, 31980649]; EMC1 (BioGRID) [PMID 27342126]; ENO1 (BioGRID) [PMID 22939629, 24981860, 26344197, 31536960]; ENO2 (BioGRID) [PMID 26344197]; ENO3 (BioGRID) [PMID 26344197].
TPI1 interacts with ESD (BioGRID) [PMID 26344197]; ETHE1 (BioGRID) [PMID 31536960]; EWSR1 (BioGRID) [PMID 24999758]; EXOSC5 (BioGRID) [PMID 26344197]; EZH2 (BioGRID) [PMID 24457600, 36517590]; FAM184A (BioGRID) [PMID 33957083]; FANCD2 (BioGRID) [PMID 31180492]; FDX1 (BioGRID) [PMID 31536960]; FDX2 (BioGRID) [PMID 31536960]; FGD5 (BioGRID) [PMID 33762435]; FGR (IntAct/BioGRID) [PMID 31980649]; FKBP1A (BioGRID) [PMID 35831314]; FOXO1 (BioGRID) [PMID 36964488]; GABARAP (IntAct) [PMID 20562859]; GAPDH (BioGRID) [PMID 22939629, 26344197]; GATD3 (BioGRID) [PMID 31536960]; GCSH (BioGRID) [PMID 31536960]; GMPS (BioGRID) [PMID 31536960]; GOLT1B (IntAct/BioGRID) [PMID 26496610]; GOT1 (BioGRID) [PMID 26344197]; GOT2 (BioGRID) [PMID 35831314]; GPC1 (BioGRID) [PMID 27576135]; GPD1L (BioGRID) [PMID 26344197]; GPI (BioGRID) [PMID 22939629, 26344197]; GRHPR (BioGRID) [PMID 31536960].
TPI1 interacts with GSTO1 (BioGRID) [PMID 31536960]; GSTP1 (BioGRID) [PMID 31536960]; HDAC5 (BioGRID) [PMID 21081666]; HDAC6 (BioGRID) [PMID 35676659]; HDLBP (BioGRID) [PMID 36244648]; HEXIM1 (BioGRID) [PMID 29845934]; HINT2 (BioGRID) [PMID 31536960]; HLA-DRA (BIND) [PMID 10049939]; HLA-DRB1 (BIND) [PMID 10049939]; HNRNPA1 (BioGRID) [PMID 24981860]; HNRNPR (BioGRID) [PMID 26344197]; HSD17B10 (IntAct/BioGRID) [PMID 29128334, 31536960]; HSP90B1 (BioGRID) [PMID 24981860]; HSPA1A (BioGRID) [PMID 32687490]; HSPA1B (BioGRID) [PMID 32687490]; HSPA7 (BioGRID) [PMID 32687490]; HSPE1 (BioGRID) [PMID 24981860, 31536960]; HTR2C (IntAct/BioGRID) [PMID 28298427]; HTT (IntAct) [PMID 32814053]; HYPK (IntAct/BioGRID) [PMID 23272104, 24981860]; IDH2 (BioGRID) [PMID 31536960]; ILF3 (BioGRID) [PMID 35509067]; IQCB1 (IntAct/BioGRID) [PMID 21565611]; KATNIP (IntAct) [PMID 26714646]; KRT6C (BioGRID) [PMID 35509067].
TPI1 interacts with LDHA (BioGRID) [PMID 26344197]; LDHAL6A (BioGRID) [PMID 26344197]; LDHAL6B (BioGRID) [PMID 26344197]; LDHB (BioGRID) [PMID 26344197]; LDHC (BioGRID) [PMID 26344197]; LIG4 (BioGRID) [PMID 22990118]; LIPT1 (IntAct/HPRD) [PMID 16169070]; LOXL2 (BioGRID) [PMID 31409639]; LRRK2 (IntAct/BioGRID) [PMID 31046837]; LYPD3 (BioGRID) [PMID 35831314]; MAP1B (BioGRID) [PMID 35777956]; MAPK6 (IntAct/BioGRID) [PMID 21900206]; MAPT (IntAct) [PMID 35063084]; MARCKS (BioGRID) [PMID 24981860]; MCF2 (BioGRID) [PMID 32203420]; MCM2 (BioGRID) [PMID 25963833]; MDH1 (BioGRID) [PMID 31536960]; MDH2 (BioGRID) [PMID 24981860]; MED20 (IntAct/BioGRID) [PMID 25281560]; MIF (BioGRID) [PMID 24981860]; MINPP1 (BioGRID) [PMID 31536960]; MMGT1 (BioGRID) [PMID 27342126]; MOB3C (BioGRID) [PMID 37536630]; MPST (BioGRID) [PMID 22939629]; MT1X (BioGRID) [PMID 35831314].
TPI1 interacts with MYC (BioGRID) [PMID 29467282]; NAA40 (BioGRID) [PMID 33916271]; NANOG (BioGRID) [PMID 26687479]; NDN (IntAct/BioGRID) [PMID 32529326]; NDUFAB1 (BioGRID) [PMID 31536960]; NDUFV1 (BioGRID) [PMID 26344197]; NDUFV2 (BioGRID) [PMID 26344197]; NEDD4 (IntAct/BioGRID) [PMID 24981860]; NENF (BioGRID) [PMID 31536960]; NHLRC2 (BioGRID) [PMID 31594818]; NINL (BioGRID) [PMID 26485645]; NIT2 (BioGRID) [PMID 26344197, 31536960]; NQO1 (BioGRID) [PMID 35831314]; NTRK1 (BioGRID) [PMID 25921289]; OBSL1 (BioGRID) [PMID 24711643]; OXCT1 (BioGRID) [PMID 26344197]; PARK7 (IntAct/BioGRID) [PMID 29128334, 31536960]; PCDH7 (BioGRID) [PMID 36762613]; PCNA (IntAct/BioGRID) [PMID 20849852]; PDCD6IP (BioGRID) [PMID 26344197]; PDIA3 (BioGRID) [PMID 24981860]; PDIA6 (BioGRID) [PMID 22939629]; PDXK (BioGRID) [PMID 26344197]; PEBP1 (BioGRID) [PMID 35831314]; PFN1 (BioGRID) [PMID 24981860, 35831314].
TPI1 interacts with PGAM1 (BioGRID) [PMID 26344197]; PGK1 (BioGRID) [PMID 22939629, 26344197]; PGM1 (BioGRID) [PMID 26344197, 31536960]; PGM2 (BioGRID) [PMID 26344197]; PGM2L1 (BioGRID) [PMID 26344197]; PHOSPHO1 (IntAct/BioGRID) [PMID 28330616]; PIAS1 (BioGRID) [PMID 34537242]; PIH1D1 (BioGRID) [PMID 28515276]; PINK1 (BioGRID) [PMID 31300519]; PML (BioGRID) [PMID 34795231]; PMPCA (BioGRID) [PMID 31536960]; PMPCB (BioGRID) [PMID 31536960]; POGLUT3 (BioGRID) [PMID 31536960]; POT1 (IntAct/BioGRID) [PMID 21044950]; PPA1 (BioGRID) [PMID 31536960]; PPT1 (BioGRID) [PMID 26217791]; PRDX2 (BioGRID) [PMID 26344197]; PRDX6 (BioGRID) [PMID 22939629, 31536960]; PRKN (IntAct/BioGRID) [PMID 25959826, 32929329, 35256949]; PRMT1 (BioGRID) [PMID 34728620]; PRPF8 (BioGRID) [PMID 28515276]; PSMA3 (BioGRID) [PMID 22079093]; PTGR1 (BioGRID) [PMID 35831314]; PTMA (BioGRID) [PMID 24981860]; PYGO2 (IntAct/BioGRID) [PMID 24981860].
TPI1 interacts with RAC1 (IntAct/BioGRID) [PMID 31980649]; RAF1 (BioGRID) [PMID 36244648]; RECQL4 (BioGRID) [PMID 29229926]; RIDA (BioGRID) [PMID 26344197, 35831314]; RIGI (BioGRID) [PMID 32513696]; RNF2 (BioGRID) [PMID 24457600]; RNF38 (BioGRID) [PMID 35568845]; RNF4 (BioGRID) [PMID 29180619]; RNF8 (BioGRID) [PMID 35831895]; RNLS (IntAct) [PMID 30456273]; RPS27A (BioGRID) [PMID 22939629]; RPTOR (BioGRID) [PMID 25940091]; S100A11 (BioGRID) [PMID 35831314]; SDHA (IntAct/BioGRID) [PMID 29128334]; SEC23IP (BioGRID) [PMID 22939629]; SERPINB3 (BioGRID) [PMID 26344197]; SERPINB5 (BioGRID) [PMID 26344197]; SETDB1 (IntAct/BioGRID/HPRD) [PMID 16169070]; SHARPIN (BioGRID) [PMID 28775156]; SMARCB1 (IntAct) [PMID 30108113]; SMC3 (BioGRID) [PMID 31010829]; SOAT1 (IntAct/BioGRID) [PMID 29128334]; SOD1 (IntAct/BioGRID) [PMID 24981860, 29128334, 31536960]; SOD2 (BioGRID) [PMID 26344197]; SORD (BioGRID) [PMID 26344197].
TPI1 interacts with SOS2 (BioGRID) [PMID 32203420]; SOX2 (BioGRID) [PMID 34732716]; SP1 (IntAct/BioGRID) [PMID 20195357]; SPOP (BioGRID) [PMID 32905556]; SQSTM1 (BioGRID) [PMID 35509067]; SSU72 (BioGRID) [PMID 22939629]; STIP1 (BioGRID) [PMID 26344197]; SUCLG2 (BioGRID) [PMID 31536960]; SUMO2 (BioGRID) [PMID 24981860]; SUZ12 (BioGRID) [PMID 24457600]; TAGLN (IntAct) [PMID 32774160]; TARDBP (BioGRID) [PMID 20020773]; TENT5C (BioGRID) [PMID 32963011]; TERF1 (IntAct/BioGRID) [PMID 21044950]; TFCP2 (BioGRID) [PMID 31501420]; TKT (BioGRID) [PMID 22939629, 26344197]; TPI1P2 (BioGRID) [PMID 33961781]; TRIM24 (IntAct/BioGRID) [PMID 24981860]; TRIM25 (IntAct/BioGRID) [PMID 22810585, 29117863]; TRIM67 (BioGRID) [PMID 36215168]; TST (BioGRID) [PMID 35831314]; TXNL1 (BioGRID) [PMID 31536960]; U2AF2 (BioGRID) [PMID 26641092]; UBA52 (BioGRID) [PMID 22939629]; UBB (BioGRID) [PMID 22939629].
TPI1 interacts with UBC (BioGRID) [PMID 22939629]; UBE2M (BioGRID) [PMID 28581483]; UCHL5 (BioGRID) [PMID 21800051]; UFL1 (BioGRID) [PMID 32807901]; UQCRFS1 (BioGRID) [PMID 26344197]; VCL (BioGRID) [PMID 22939629]; VCP (BioGRID) [PMID 35562734]; VDAC1 (IntAct/BioGRID) [PMID 29128334]; VIRMA (BioGRID) [PMID 29507755]; YAP1 (BioGRID) [PMID 31501420]; YWHAQ (BioGRID) [PMID 15161933]; YWHAZ (IntAct/BioGRID) [PMID 15161933, 31536960]; ZC3H18 (BioGRID) [PMID 29298432]; ZDHHC5 (IntAct) [PMID 31402609]; ZFP36L2 (BioGRID) [PMID 29449217]; ZP3 (IntAct) [PMID 23355646]; ZP4 (IntAct) [PMID 23355646]; ZRANB1 (BioGRID) [PMID 35944360].